Organism: Dictyostelium discoideum
Source: Gene Ontology annotations
Aspect: molecular function
Evidence codes: IBA biological aspect of ancestor

Genes annotated directly (1):
- impa1 (inositol monophosphatase): enables, IBA

GO term: inositol monophosphate 1-phosphatase activity
Catalysis of the reaction: 1D-myo-inositol 1-phosphate + H2O = myo-inositol + phosphate.
Identifier: GO:0008934
Parent terms: is a inositol monophosphate phosphatase activity
